# negative regulation of cell migration involved in sprouting angiogenesis (GO:0090051)

Organism: Homo sapiens
Source: miEAA, GO Annotations mature

microRNAs (31):
- hsa-miR-146a-5p
- hsa-miR-329-3p
- hsa-miR-361-5p
- hsa-miR-15a-5p
- hsa-miR-19b-3p
- hsa-miR-196a-5p
- hsa-miR-199b-3p
- hsa-miR-149-5p
- hsa-miR-26a-5p
- hsa-miR-200c-3p
- hsa-miR-2355-5p
- hsa-miR-483-5p
- hsa-miR-16-5p
- hsa-miR-503-5p
- hsa-miR-193a-3p
- hsa-miR-410-3p
- hsa-miR-199a-3p
- hsa-miR-497-5p
- hsa-miR-424-5p
- hsa-miR-22-3p
- hsa-miR-494-3p
- hsa-miR-188-5p
- hsa-miR-20a-5p
- hsa-miR-149-3p
- hsa-miR-885-3p
- hsa-miR-495-3p
- hsa-miR-205-5p
- hsa-miR-29c-5p
- hsa-miR-206
- hsa-miR-221-3p
- hsa-miR-320a-3p
